Organism: Mus musculus
Source: Alliance of Genome Resources disease annotations
Evidence codes: IEA electronic annotation

Associated genes (14):
- Aldob (aldolase B, fructose-bisphosphate): marker via orthology, IEA based on Aldob (Rno)
- Apobec1 (apolipoprotein B mRNA editing enzyme, catalytic polypeptide 1): implicated via orthology, IEA based on Apobec1 (Rno)
- Cdkn1a (cyclin dependent kinase inhibitor 1A): marker via orthology, IEA based on Cdkn1a (Rno)
- Col1a1 (collagen, type I, alpha 1): marker via orthology, IEA based on Col1a1 (Rno)
- H2ax (H2A.X variant histone): marker via orthology, IEA based on H2ax (Rno)
- Hspa4 (heat shock protein family A (Hsp70) member 4): marker via orthology, IEA based on Hspa4 (Rno)
- Il10 (interleukin 10): marker via orthology, IEA based on Il10 (Rno)
- Kmt5c (lysine methyltransferase 5C): marker via orthology, IEA based on Kmt5c (Rno)
- Map2k3 (mitogen-activated protein kinase kinase 3): marker via orthology, IEA based on MAP2K3 (Hsa)
- Met (met proto-oncogene, receptor tyrosine kinase): marker via orthology, IEA based on Met (Rno)
- Mthfr (methylenetetrahydrofolate reductase): marker via orthology, IEA based on Mthfr (Rno)
- Nqo1 (NAD(P)H dehydrogenase, quinone 1): marker via orthology, IEA based on Nqo1 (Rno)
- Ttpa (tocopherol (alpha) transfer protein): marker via orthology, IEA based on Ttpa (Rno)
- Tut4 (terminal uridylyl transferase 4): implicated via orthology, IEA based on TUT4 (Hsa)

Further genes annotated to more specific terms (8):
A2m Carm1 Cyp2e1 Hnf1a Hp Kras Ptpn11 Tsc2

Disease: liver benign neoplasm
Tumors or cancer of the LIVER.
Identifier: DOID:916
Synonyms: epithelial hepatic and intrahepatic bile duct neoplasm
Parent terms: is a endocrine organ benign neoplasm; is a hepatobiliary benign neoplasm; is a Liver Neoplasms
Child terms with annotated genes: hepatocellular adenoma (7); hepatic angiomyolipoma (1)
